xenobiotic transmembrane transporter activity
Pseudomonas aeruginosa PAO1, Gene Ontology annotations

Enables the directed movement of a xenobiotic from one side of a membrane to the other. A xenobiotic is a compound foreign to the organism exposed to it. It may be synthesized by another organism (like ampicilin) or it can be a synthetic chemical.

Identifier: GO:0042910
Parent terms: is a transmembrane transporter activity
Child terms with annotated genes: bacteriocin transmembrane transporter activity (1); benzoate transmembrane transporter activity (1)
Aspect: molecular function
Evidence codes: IBA biological aspect of ancestor; IEA electronic annotation

Genes annotated directly (1):
- PA1361 (multidrug resistance protein PmpM): enables, IEA; IBA

Genes annotated directly: enables, IBA (13):
PA2018, PA2526, PA2527, mexI, PA1436, mexD, PA0158, czcA, PA3522, mexF, PA4375, PA3676, mexB

Genes annotated directly: enables, IEA (4):
- PA4821 (transporter)
- PA3573 (major facilitator superfamily transporter)
- PA4136 (major facilitator superfamily transporter)
- PA5294 (multidrug efflux protein NorA)

Further genes annotated to more specific terms (2):
- PA1651 (transporter)
- pfeA (ferric enterobactin receptor)
